abnormal body size
Rattus norvegicus, Rat Genome Database, Mammalian Phenotype annotations

anomaly in the average body weight, height and/or length of an organism compared to controls

Identifier: MP:0003956
Parent terms: is a abnormal postnatal growth/weight/body size
Child terms with annotated genes: abnormal body height (3); abnormal body length (7); abnormal body weight (79); increased body size (25); decreased body size (62)

Genes whose perturbation gives this phenotype (1):
- Esr1 (estrogen receptor 1): PMID:24506075

Further genes annotated to more specific terms (83):
Cplx1, Npy, Bdnf, Nrxn1, Ghrh, Adgrl3, Gper1, Brca2, Nppc, Abcc8, Krtcap3, Abcb1a, Bscl2, Nppa, Drd1, Ngly1, Nlgn3, Mecp2, Trpc6, Glp1r, Tg, Cdkn1b, Csf1r, Lpar1, Atp7b,
Adcy3, Kcnj1, Ren, Nr4a1, Col4a5, Pclo, Ldlr, Nr1i2, Myh7b, Adora2b, Tmem67, Ctns, Prkdc, Csf1, Alms1, Pink1, Clcn6, Hsd11b2, Fmr1, Prkg2, Ghsr, Angptl8, Tp53, Lpin1, Lepr,
Apc, Nr1i3, Dpp4, Kcnq1, Bckdk, Kcnj16, Insr, Gla, Cftr, Mc4r, Edaradd, Lep, Plod1, Lrrk2, Prlhr, Zbtb16, Bmal1, Fah, Cyp2j4, Lamp2, Ugt1a1, Cntnap2, Tnf, Wwox, Mstn,
Dyrk1a, Gpr162, Cyp27b1, Dmd, Wfs1, Nrg1, Fh, Galt
